ANL2 (AT4G00730) (part 1 of 2)
Arabidopsis thaliana, AGRIS AtRegNet

DAP-seq targets, PMID 27203113 (5642):
4CL1, 5PTASE11, 5PTase12, A/N-InvC, AAE12, AAP1, AAP6, AAPT2, AATP1, ABC4, ABCA2, ABCB1, ABCB12, ABCB16, ABCB18, ABCB19, ABCB2, ABCB7, ABCB9, ABCC10, ABCC11, ABCC12, ABCC14, ABCC2, ABCG1,
ABCG11, ABCG12, ABCG13, ABCG15, ABCG17, ABCG18, ABCG19, ABCG21, ABCG22, ABCG23, ABCG25, ABCG32, ABCG34, ABCG38, ABCG39, ABCI15, ABI1, ABI2, ABIL1, ABIL3, ABIL4, ABO3, ABR1, ACA11, ACA2,
ACA8, ACBP6, ACC1, ACC2, ACD11, ACLA-1, ACO3, ACP3, ACR4, ACR7, ACR8, ACS5, ACS6, ACS7, ACS8, ACT4, ADC1, ADF5, ADF9, ADH1, ADK1, ADPG1, ADS1, ADS2, ADS4,
ADT4, ADT5, AFH1, AFH14, AFP1, AFP3, AFR, AG, AGD1, AGF2, AGG2, AGG3, AGK2, AGL16, AGL20, AGL21, AGL23, AGL26, AGL36, AGL42, AGL44, AGL48, AGL54, AGL6, AGL75,
AGL78, AGL8, AGL83, AGL87, AGL91, AGL92, AGL93, AGL95, AGL96, AGO10, AGO4, AGO5, AGO7, AGP1, AGP14, AGP15, AGP20, AGP24, AGP30, AGP31, AGP41, AHG1, AHL1, AHL18, AHL19,
AHL20, AHL22, AIF1, AIG1, AIL5, AIR3, AKR4C8, AL2, AL3, AL5, AL6, ALA3, AlaAT1, ALB1, ALB3, ALD1, ALDH2B4, ALDH3F1, ALDH3H1, ALMT12, ALMT6, ALMT9, ALPHA DOX2, ALPHA-SNAP1, ALY1,
AMR1, AMT1;2, AMT2, AN3, ANAC087, ANN6, ANNAT3, ANNAT4, ANNAT7, ANT, AO, AOP1, AOP2, AOP3, AP4.3A, APC10, APC4, APD1, APEM9, APG9, APK, APK3, APR1, APRL6, APRR2,
APRR6, APS4, APT4, APY2, AR781, ARA12, ARA4, ARAB-1, ARF10, ARF12, ARF13, ARF16, ARF17, ARF19, ARF9, ARFA1F, ARFB1A, ARGAH1, ARI12, ARI14, ARI9, ARO4, ARPN, ARR11, AS2,
ASA1, ASD2, ASG2, ASG8, ASL1, ASL15, ASL5, ASP1, ASP3, ASPG1, AST91, AT-HF, AT-HSFA5, AT-HSFB2B, AT1G01073, AT1G01180, AT1G01240, AT1G01500, AT1G01540, AT1G01570, AT1G01710, AT1G01800, AT1G01840, AT1G01990, AT1G02074,
AT1G02080, AT1G02210, AT1G02350, AT1G02360, AT1G02391, AT1G02590, AT1G02620, AT1G02660, AT1G02681, AT1G02700, AT1G02770, AT1G02810, AT1G02813, AT1G02960, AT1G03270, AT1G03440, AT1G03700, AT1G03890, AT1G04171, AT1G04200, AT1G04230, AT1G04360, AT1G04445, AT1G04501, AT1G04560,
AT1G04650, AT1G04670, AT1G04780, AT1G04990, AT1G05270, AT1G05280, AT1G05291, AT1G05320, AT1G05350, AT1G05370, AT1G05410, AT1G05540, AT1G05650, AT1G05710, AT1G05805, AT1G05990, AT1G06002, AT1G06030, AT1G06100, AT1G06135, AT1G06148, AT1G06360, AT1G06510, AT1G06980, AT1G06990,
AT1G07025, AT1G07080, AT1G07135, AT1G07280, AT1G07440, AT1G07520, AT1G07580, AT1G07650, AT1G07680, AT1G07710, AT1G07760, AT1G07930, AT1G08580, AT1G08590, AT1G08910, AT1G08985, AT1G09410, AT1G09580, AT1G09935, AT1G10000, AT1G10300, AT1G10310, AT1G10390, AT1G10490, AT1G10650,
AT1G10745, AT1G10747, AT1G11060, AT1G11110, AT1G11145, AT1G11170, AT1G11185, AT1G11320, AT1G11380, AT1G11540, AT1G11592, AT1G11655, AT1G11660, AT1G11670, AT1G11700, AT1G11780, AT1G11850, AT1G11950, AT1G12020, AT1G12030, AT1G12100, AT1G12250, AT1G12320, AT1G12330, AT1G12423,
AT1G12570, AT1G12600, AT1G12855, AT1G13130, AT1G13230, AT1G13310, AT1G13360, AT1G13370, AT1G13390, AT1G13490, AT1G13605, AT1G13607, AT1G13609, AT1G13610, AT1G13635, AT1G13680, AT1G13720, AT1G13930, AT1G13940, AT1G14040, AT1G14180, AT1G14210, AT1G14240, AT1G14345, AT1G14390,
AT1G14430, AT1G14470, AT1G14580, AT1G14686, AT1G14950, AT1G15010, AT1G15280, AT1G15400, AT1G15600, AT1G15620, AT1G15670, AT1G15757, AT1G15850, AT1G16500, AT1G16515, AT1G16520, AT1G16750, AT1G17080, AT1G17090, AT1G17310, AT1G17350, AT1G17390, AT1G17400, AT1G17410, AT1G17500,
AT1G17744, AT1G17830, AT1G17940, AT1G18010, AT1G18130, AT1G18280, AT1G18290, AT1G18390, AT1G18470, AT1G18850, AT1G18950, AT1G19086, AT1G19160, AT1G19230, AT1G19320, AT1G19450, AT1G19620, AT1G19710, AT1G19750, AT1G19835, AT1G19900, AT1G20040, AT1G20132, AT1G20250, AT1G20360,
AT1G20370, AT1G20550, AT1G20690, AT1G20740, AT1G20823, AT1G20880, AT1G20970, AT1G21010, AT1G21020, AT1G21050, AT1G21060, AT1G21440, AT1G21475, AT1G21525, AT1G21590, AT1G21651, AT1G21670, AT1G21695, AT1G21738, AT1G21920, AT1G21975, AT1G22000, AT1G22030, AT1G22040, AT1G22060,
AT1G22110, AT1G22120, AT1G22190, AT1G22250, AT1G22410, AT1G22420, AT1G22470, AT1G22490, AT1G22700, AT1G23040, AT1G23100, AT1G23201, AT1G23205, AT1G23220, AT1G23340, AT1G23350, AT1G23500, AT1G23560, AT1G23724, AT1G23780, AT1G23790, AT1G23910, AT1G23960, AT1G23980, AT1G24140,
AT1G24147, AT1G24148, AT1G24212, AT1G24320, AT1G24420, AT1G24480, AT1G25230, AT1G25570, AT1G25988, AT1G26090, AT1G26270, AT1G26290, AT1G26320, AT1G26460, AT1G26558, AT1G26590, AT1G26680, AT1G26720, AT1G26773, AT1G26795, AT1G26799, AT1G26860, AT1G26880, AT1G26921, AT1G26940,
AT1G26950, AT1G26970, AT1G27030, AT1G27100, AT1G27210, AT1G27220, AT1G27250, AT1G27530, AT1G27570, AT1G27580, AT1G27660, AT1G27850, AT1G27990, AT1G28007, AT1G28070, AT1G28080, AT1G28135, AT1G28240, AT1G28307, AT1G28620, AT1G28815, AT1G29020, AT1G29025, AT1G29080, AT1G29160,
AT1G29195, AT1G29210, AT1G29290, AT1G29620, AT1G29640, AT1G29650, AT1G29660, AT1G29670, AT1G29700, AT1G29720, AT1G29760, AT1G29870, AT1G29980, AT1G30016, AT1G30030, AT1G30080, AT1G30090, AT1G30130, AT1G30170, AT1G30190, AT1G30200, AT1G30240, AT1G30320, AT1G30340, AT1G30470,
AT1G30660, AT1G30680, AT1G30690, AT1G30757, AT1G30790, AT1G30795, AT1G30820, AT1G30860, AT1G30920, AT1G30935, AT1G30945, AT1G31040, AT1G31100, AT1G31130, AT1G31175, AT1G31258, AT1G31355, AT1G31530, AT1G31690, AT1G31720, AT1G31750, AT1G31772, AT1G31780, AT1G31850, AT1G31875,
AT1G31990, AT1G32045, AT1G32049, AT1G32110, AT1G32172, AT1G32190, AT1G32260, AT1G32280, AT1G32360, AT1G32420, AT1G32460, AT1G32470, AT1G32690, AT1G32700, AT1G32710, AT1G32730, AT1G33020, AT1G33055, AT1G33090, AT1G33190, AT1G33200, AT1G33250, AT1G33380, AT1G33550, AT1G33570,
AT1G33607, AT1G33740, AT1G33770, AT1G33780, AT1G33790, AT1G33880, AT1G33930, AT1G34020, AT1G34050, AT1G34100, AT1G34160, AT1G34300, AT1G34320, AT1G34470, AT1G34520, AT1G34580, AT1G34640, AT1G34680, AT1G34770, AT1G35170, AT1G35186, AT1G35220, AT1G35242, AT1G35255, AT1G35290,
AT1G35333, AT1G35340, AT1G35430, AT1G35461, AT1G35480, AT1G35500, AT1G35510, AT1G35537, AT1G35614, AT1G35630, AT1G35663, AT1G35745, AT1G35760, AT1G35780, AT1G35790, AT1G35820, AT1G35830, AT1G35920, AT1G35950, AT1G35980, AT1G35990, AT1G35995, AT1G36010, AT1G36020, AT1G36030,
AT1G36050, AT1G36070, AT1G36078, AT1G36105, AT1G36140, AT1G36190, AT1G36200, AT1G36210, AT1G36305, AT1G36310, AT1G36390, AT1G36441, AT1G36450, AT1G36485, AT1G36490, AT1G36570, AT1G36630, AT1G36650, AT1G36680, AT1G36690, AT1G36720, AT1G36730, AT1G36732, AT1G36915, AT1G36927,
AT1G36940, AT1G36950, AT1G37000, AT1G37037, AT1G37038, AT1G37080, AT1G37113, AT1G37120, AT1G37162, AT1G41855, AT1G41870, AT1G42393, AT1G42396, AT1G42420, AT1G42430, AT1G42450, AT1G42460, AT1G42470, AT1G42480, AT1G42490, AT1G42515, AT1G42520, AT1G42525, AT1G42580, AT1G42595,
AT1G42655, AT1G42700, AT1G42705, AT1G43000, AT1G43005, AT1G43020, AT1G43180, AT1G43195, AT1G43200, AT1G43245, AT1G43320, AT1G43330, AT1G43580, AT1G43610, AT1G43630, AT1G43666, AT1G43765, AT1G43770, AT1G43781, AT1G43820, AT1G43835, AT1G43900, AT1G43940, AT1G43997, AT1G44020,
AT1G44075, AT1G44094, AT1G44180, AT1G44286, AT1G44510, AT1G44542, AT1G44641, AT1G44674, AT1G44820, AT1G44940, AT1G44960, AT1G45010, AT1G45015, AT1G45150, AT1G45207, AT1G45545, AT1G46048, AT1G47340, AT1G47389, AT1G47435, AT1G47470, AT1G47485, AT1G47520, AT1G47730, AT1G47765,
AT1G47786, AT1G47810, AT1G47816, AT1G47900, AT1G48095, AT1G48100, AT1G48195, AT1G48230, AT1G48280, AT1G48325, AT1G48330, AT1G48390, AT1G48490, AT1G48660, AT1G48740, AT1G48745, AT1G48800, AT1G48820, AT1G48960, AT1G48990, AT1G49032, AT1G49050, AT1G49280, AT1G49290, AT1G49310,
AT1G49420, AT1G49560, AT1G49580, AT1G49700, AT1G49750, AT1G49790, AT1G49900, AT1G49930, AT1G49980, AT1G50050, AT1G50450, AT1G50603, AT1G50630, AT1G50650, AT1G50732, AT1G50930, AT1G50970, AT1G51000, AT1G51030, AT1G51085, AT1G51130, AT1G51210, AT1G51240, AT1G51250, AT1G51270,
AT1G51300, AT1G51440, AT1G51670, AT1G51805, AT1G51810, AT1G51820, AT1G51830, AT1G51870, AT1G51970, AT1G52000, AT1G52050, AT1G52070, AT1G52100, AT1G52120, AT1G52155, AT1G52180, AT1G52190, AT1G52210, AT1G52325, AT1G52330, AT1G52460, AT1G52490, AT1G52560, AT1G52600, AT1G52610,
AT1G52680, AT1G52695, AT1G52696, AT1G52700, AT1G52750, AT1G52840, AT1G52857, AT1G52860, AT1G52900, AT1G52910, AT1G52942, AT1G52950, AT1G53010, AT1G53025, AT1G53035, AT1G53050, AT1G53110, AT1G53180, AT1G53190, AT1G53200, AT1G53210, AT1G53282, AT1G53285, AT1G53290, AT1G53345,
AT1G53370, AT1G53380, AT1G53430, AT1G53635, AT1G53640, AT1G53690, AT1G54010, AT1G54020, AT1G54050, AT1G54200, AT1G54410, AT1G54440, AT1G54445, AT1G54500, AT1G54610, AT1G54650, AT1G54775, AT1G54820, AT1G54880, AT1G54890, AT1G54955, AT1G54980, AT1G55207, AT1G55210, AT1G55260,
AT1G55270, AT1G55360, AT1G55430, AT1G55525, AT1G55550, AT1G55604, AT1G55690, AT1G55700, AT1G56020, AT1G56150, AT1G56210, AT1G56220, AT1G56385, AT1G56390, AT1G56423, AT1G56480, AT1G56620, AT1G56630, AT1G56675, AT1G56690, AT1G57565, AT1G57580, AT1G57590, AT1G57740, AT1G57760,
AT1G57777, AT1G57780, AT1G58010, AT1G58060, AT1G58110, AT1G58265, AT1G58280, AT1G58310, AT1G58400, AT1G58420, AT1G58590, AT1G59453, AT1G59660, AT1G59740, AT1G59800, AT1G59833, AT1G59835, AT1G59910, AT1G59930, AT1G60010, AT1G60060, AT1G60130, AT1G60150, AT1G60200, AT1G60410,
AT1G60590, AT1G60750, AT1G60760, AT1G60783, AT1G61060, AT1G61080, AT1G61090, AT1G61180, AT1G61240, AT1G61330, AT1G61400, AT1G61620, AT1G61660, AT1G61667, AT1G61670, AT1G61740, AT1G61830, AT1G61840, AT1G61880, AT1G61900, AT1G61930, AT1G62214, AT1G62225, AT1G62230, AT1G62330,
AT1G62370, AT1G62410, AT1G62520, AT1G62660, AT1G62760, AT1G62770, AT1G62863, AT1G62970, AT1G62975, AT1G63055, AT1G63100, AT1G63190, AT1G63295, AT1G63300, AT1G63420, AT1G63430, AT1G63470, AT1G63480, AT1G63535, AT1G63640, AT1G63920, AT1G64140, AT1G64142, AT1G64385, AT1G64405,
AT1G64420, AT1G64450, AT1G64625, AT1G64710, AT1G64830, AT1G64840, AT1G64870, AT1G65010, AT1G65180, AT1G65295, AT1G65365, AT1G65550, AT1G65750, AT1G65870, AT1G65875, AT1G65920, AT1G65985, AT1G66010, AT1G66020, AT1G66045, AT1G66080, AT1G66090, AT1G66110, AT1G66180, AT1G66250,
AT1G66300, AT1G66310, AT1G66330, AT1G66345, AT1G66460, AT1G66475, AT1G66534, AT1G66820, AT1G66855, AT1G66880, AT1G66900, AT1G66920, AT1G66930, AT1G67025, AT1G67050, AT1G67060, AT1G67105, AT1G67200, AT1G67270, AT1G67280, AT1G67300, AT1G67330, AT1G67340, AT1G67350, AT1G67390,
AT1G67510, AT1G67720, AT1G67760, AT1G67780, AT1G67820, AT1G67865, AT1G67900, AT1G68185, AT1G68250, AT1G68270, AT1G68390, AT1G68430, AT1G68490, AT1G68500, AT1G68526, AT1G68600, AT1G68620, AT1G68650, AT1G68710, AT1G68820, AT1G68920, AT1G69060, AT1G69080, AT1G69100, AT1G69130,
AT1G69170, AT1G69420, AT1G69430, AT1G69550, AT1G69572, AT1G69590, AT1G69760, AT1G69790, AT1G69825, AT1G69890, AT1G70080, AT1G70200, AT1G70430, AT1G70550, AT1G70720, AT1G70740, AT1G70750, AT1G70770, AT1G70780, AT1G70782, AT1G70790, AT1G70900, AT1G70944, AT1G70970, AT1G71000,
AT1G71110, AT1G71140, AT1G71320, AT1G71450, AT1G71691, AT1G71695, AT1G71710, AT1G71810, AT1G71870, AT1G71900, AT1G71950, AT1G71970, AT1G71980, AT1G72200, AT1G72210, AT1G72240, AT1G72350, AT1G72410, AT1G72510, AT1G72580, AT1G72690, AT1G72700, AT1G72730, AT1G72852, AT1G73200,
AT1G73210, AT1G73350, AT1G73600, AT1G73630, AT1G73950, AT1G74010, AT1G74120, AT1G74150, AT1G74220, AT1G74490, AT1G74680, AT1G74770, AT1G74870, AT1G74990, AT1G75090, AT1G75290, AT1G75388, AT1G75510, AT1G75580, AT1G75590, AT1G75620, AT1G75670, AT1G75710, AT1G75717, AT1G75891,
AT1G75900, AT1G75970, AT1G76010, AT1G76050, AT1G76110, AT1G76360, AT1G76510, AT1G76620, AT1G76660, AT1G76720, AT1G76892, AT1G76910, AT1G76954, AT1G76980, AT1G77190, AT1G77280, AT1G77310, AT1G77525, AT1G77580, AT1G77650, AT1G77655, AT1G77682, AT1G77700, AT1G77770, AT1G77790,
AT1G77800, AT1G77830, AT1G77885, AT1G78020, AT1G78060, AT1G78170, AT1G78230, AT1G78250, AT1G78310, AT1G78460, AT1G78476, AT1G78500, AT1G78560, AT1G78810, AT1G78865, AT1G78910, AT1G79130, AT1G79150, AT1G79160, AT1G79170, AT1G79970, AT1G80120, AT1G80380, AT1G80400, AT1G80450,
AT1G80470, AT1G80540, AT2G01023, AT2G01240, AT2G01275, AT2G01460, AT2G01560, AT2G01667, AT2G01680, AT2G01690, AT2G01818, AT2G01900, AT2G01990, AT2G02330, AT2G02440, AT2G02498, AT2G02630, AT2G02670, AT2G02690, AT2G02780, AT2G02830, AT2G02870, AT2G03010, AT2G03100, AT2G03240,
AT2G03250, AT2G03300, AT2G03540, AT2G03560, AT2G03570, AT2G03660, AT2G03700, AT2G03810, AT2G03821, AT2G03900, AT2G03930, AT2G03937, AT2G03958, AT2G03960, AT2G03970, AT2G03972, AT2G03980, AT2G03990, AT2G04033, AT2G04035, AT2G04036, AT2G04045, AT2G04047, AT2G04060, AT2G04066,
AT2G04080, AT2G04100, AT2G04115, AT2G04170, AT2G04200, AT2G04210, AT2G04260, AT2G04280, AT2G04305, AT2G04480, AT2G04495, AT2G04510, AT2G04540, AT2G04680, AT2G04690, AT2G04750, AT2G04920, AT2G04925, AT2G05025, AT2G05030, AT2G05050, AT2G05120, AT2G05190, AT2G05220, AT2G05294,
AT2G05360, AT2G05390, AT2G05410, AT2G05518, AT2G05580, AT2G05590, AT2G05632, AT2G05635, AT2G05640, AT2G05645, AT2G05680, AT2G05690, AT2G05700, AT2G05750, AT2G05753, AT2G05760, AT2G05765, AT2G05780, AT2G05812, AT2G05820, AT2G05830, AT2G05845, AT2G05914, AT2G05935, AT2G05970,
AT2G06020, AT2G06040, AT2G06090, AT2G06110, AT2G06170, AT2G06235, AT2G06260, AT2G06280, AT2G06380, AT2G06390, AT2G06760, AT2G06810, AT2G06870, AT2G06912, AT2G06940, AT2G06960, AT2G07000, AT2G07020, AT2G07030, AT2G07100, AT2G07210, AT2G07212, AT2G07220, AT2G07470, AT2G07486,
AT2G07540, AT2G07550, AT2G07580, AT2G07640, AT2G07740, AT2G07780, AT2G07791, AT2G09388, AT2G09810, AT2G10020, AT2G10030, AT2G10450, AT2G10510, AT2G10537, AT2G10555, AT2G10590, AT2G10605, AT2G10608, AT2G10670, AT2G10720, AT2G10830, AT2G10850, AT2G10921, AT2G10931, AT2G10940,
AT2G10965, AT2G10970, AT2G11015, AT2G11170, AT2G11190, AT2G11200, AT2G11210, AT2G11235, AT2G11345, AT2G11440, AT2G11462, AT2G11690, AT2G11800, AT2G11830, AT2G11850, AT2G11852, AT2G11870, AT2G11880, AT2G11910, AT2G11970, AT2G12000, AT2G12083, AT2G12390, AT2G12440, AT2G12460,
AT2G12461, AT2G12475, AT2G12500, AT2G12640, AT2G12646, AT2G12650, AT2G12660, AT2G13115, AT2G13130, AT2G13145, AT2G13146, AT2G13150, AT2G13180, AT2G13190, AT2G13300, AT2G13410, AT2G13430, AT2G13431, AT2G13463, AT2G13623, AT2G13690, AT2G13851, AT2G13900, AT2G13975, AT2G14020,
AT2G14030, AT2G14060, AT2G14070, AT2G14110, AT2G14190, AT2G14280, AT2G14300, AT2G14510, AT2G14550, AT2G14590, AT2G14605, AT2G14630, AT2G14700, AT2G14710, AT2G14730, AT2G14760, AT2G14835, AT2G14840, AT2G14843, AT2G14880, AT2G14910, AT2G14940, AT2G14950, AT2G14980, AT2G14990,
AT2G15012, AT2G15020, AT2G15025, AT2G15060, AT2G15128, AT2G15260, AT2G15270, AT2G15325, AT2G15380, AT2G15440, AT2G15555, AT2G15590, AT2G15670, AT2G15740, AT2G15750, AT2G15860, AT2G16140, AT2G16200, AT2G16250, AT2G16290, AT2G16385, AT2G16410, AT2G16505, AT2G16560, AT2G16575,
AT2G16592, AT2G16595, AT2G16690, AT2G16710, AT2G16840, AT2G16895, AT2G16900, AT2G16905, AT2G16990, AT2G17000, AT2G17043, AT2G17050, AT2G17055, AT2G17115, AT2G17300, AT2G17590, AT2G17600, AT2G17610, AT2G17680, AT2G17705, AT2G17723, AT2G17760, AT2G17830, AT2G17850, AT2G17940,
AT2G17960, AT2G18010, AT2G18042, AT2G18070, AT2G18140, AT2G18162, AT2G18360, AT2G18490, AT2G18560, AT2G18580, AT2G18690, AT2G18890, AT2G18938, AT2G18969, AT2G19100, AT2G19250, AT2G19360, AT2G19390, AT2G19410, AT2G19460, AT2G19582, AT2G19780, AT2G19825, AT2G19970, AT2G20050,
AT2G20100, AT2G20230, AT2G20390, AT2G20460, AT2G20465, AT2G20597, AT2G20600, AT2G20605, AT2G20619, AT2G20620, AT2G21045, AT2G21080, AT2G21210, AT2G21235, AT2G21300, AT2G21420, AT2G21727, AT2G21850, AT2G22070, AT2G22160, AT2G22335, AT2G22340, AT2G22420, AT2G22482, AT2G22530,
AT2G22620, AT2G22795, AT2G22802, AT2G22900, AT2G22930, AT2G22940, AT2G22955, AT2G23067, AT2G23148, AT2G23171, AT2G23210, AT2G23360, AT2G23540, AT2G23650, AT2G23690, AT2G23710, AT2G23755, AT2G23780, AT2G23834, AT2G23860, AT2G23870, AT2G23920, AT2G24205, AT2G24330, AT2G24360,
AT2G24530, AT2G24625, AT2G24693, AT2G24748, AT2G24761, AT2G25020, AT2G25030, AT2G25130, AT2G25150, AT2G25185, AT2G25260, AT2G25270, AT2G25305, AT2G25355, AT2G25370, AT2G25380, AT2G25420, AT2G25450, AT2G25482, AT2G25510, AT2G25520, AT2G25550, AT2G25560, AT2G25640, AT2G25687,
AT2G25697, AT2G25920, AT2G26050, AT2G26110, AT2G26120, AT2G26190, AT2G26230, AT2G26267, AT2G26500, AT2G26520, AT2G26620, AT2G26810, AT2G27080, AT2G27310, AT2G27320, AT2G27375, AT2G27660, AT2G27700, AT2G27930, AT2G27936, AT2G27950, AT2G28010, AT2G28020, AT2G28040, AT2G28060,
AT2G28080, AT2G28085, AT2G28130, AT2G28140, AT2G28400, AT2G28401, AT2G28410, AT2G28460, AT2G28490, AT2G28507, AT2G28510, AT2G28540, AT2G28570, AT2G28580, AT2G28625, AT2G28680, AT2G28690, AT2G28780, AT2G28790, AT2G28810, AT2G28940, AT2G29040, AT2G29220, AT2G29360, AT2G29500,
AT2G29780, AT2G29800, AT2G29995, AT2G30032, AT2G30090, AT2G30120, AT2G30220, AT2G30230, AT2G30300, AT2G30460, AT2G30550, AT2G30670, AT2G30810, AT2G30933, AT2G31050, AT2G31080, AT2G31100, AT2G31110, AT2G31240, AT2G31345, AT2G31370, AT2G31432, AT2G31690, AT2G31730, AT2G31790,
AT2G31850, AT2G31940, AT2G32020, AT2G32360, AT2G32430, AT2G32450, AT2G32500, AT2G32550, AT2G32750, AT2G32970, AT2G33006, AT2G33360, AT2G33490, AT2G33510, AT2G33620, AT2G33640, AT2G33710, AT2G33780, AT2G33890, AT2G33970, AT2G34123, AT2G34150, AT2G34350, AT2G34360, AT2G34670,
AT2G34700, AT2G34820, AT2G34835, AT2G34890, AT2G35070, AT2G35345, AT2G35540, AT2G35637, AT2G35765, AT2G35850, AT2G35859, AT2G36026, AT2G36030, AT2G36040, AT2G36290, AT2G36325, AT2G36440, AT2G36680, AT2G36730, AT2G36860, AT2G36930, AT2G36950, AT2G37130, AT2G37140, AT2G37220,
AT2G37290, AT2G37440, AT2G37610, AT2G37700, AT2G37750, AT2G37910, AT2G38010, AT2G38090, AT2G38160, AT2G38500, AT2G38510, AT2G38544, AT2G38890, AT2G38920, AT2G38970, AT2G39020, AT2G39130, AT2G39210, AT2G39300, AT2G39400, AT2G39520, AT2G39580, AT2G39851, AT2G39870, AT2G39975,
AT2G39980, AT2G40120, AT2G40130, AT2G40240, AT2G40260, AT2G40440, AT2G40460, AT2G40530, AT2G40560, AT2G40570, AT2G40745, AT2G40760, AT2G40910, AT2G40980, AT2G40995, AT2G41040, AT2G41050, AT2G41090, AT2G41170, AT2G41225, AT2G41233, AT2G41270, AT2G41380, AT2G41890, AT2G41905,
AT2G41920, AT2G42030, AT2G42080, AT2G42110, AT2G42420, AT2G42460, AT2G42470, AT2G42835, AT2G42885, AT2G42930, AT2G43120, AT2G43140, AT2G43260, AT2G43340, AT2G43445, AT2G43800, AT2G43850, AT2G43880, AT2G43890, AT2G44070, AT2G44250, AT2G44300, AT2G44410, AT2G44500, AT2G44578,
AT2G44581, AT2G44600, AT2G44798, AT2G44930, AT2G44940, AT2G45180, AT2G45403, AT2G45500, AT2G45700, AT2G45720, AT2G46040, AT2G46140, AT2G46150, AT2G46160, AT2G46520, AT2G46550, AT2G46620, AT2G46630, AT2G46662, AT2G46787, AT2G46930, AT2G47485, AT2G47540, AT2G47660, AT2G47670,
AT2G47820, AT3G01185, AT3G01240, AT3G01410, AT3G01516, AT3G01820, AT3G01940, AT3G02010, AT3G02100, AT3G02120, AT3G02250, AT3G02270, AT3G02290, AT3G02620, AT3G02880, AT3G03230, AT3G03400, AT3G03440, AT3G03580, AT3G03670, AT3G03680, AT3G03828, AT3G03870, AT3G04050, AT3G04500,
AT3G04854, AT3G04903, AT3G04980, AT3G05080, AT3G05155, AT3G05160, AT3G05165, AT3G05170, AT3G05220, AT3G05410, AT3G05470, AT3G05727, AT3G05860, AT3G06070, AT3G06090, AT3G06125, AT3G06130, AT3G06310, AT3G06330, AT3G06410, AT3G06470, AT3G06750, AT3G06770, AT3G06990, AT3G07270,
AT3G07350, AT3G07660, AT3G07670, AT3G07730, AT3G07820, AT3G07870, AT3G07950, AT3G08530, AT3G08680, AT3G08990, AT3G09140, AT3G09510, AT3G09735, AT3G09830, AT3G09960, AT3G09980, AT3G10015, AT3G10030, AT3G10195, AT3G10290, AT3G10460, AT3G10470, AT3G10526, AT3G10585, AT3G10900,
AT3G11060, AT3G11180, AT3G11230, AT3G11310, AT3G11320, AT3G11385, AT3G11390, AT3G11490, AT3G11590, AT3G11600, AT3G11850, AT3G11860, AT3G11880, AT3G12730, AT3G12830, AT3G12835, AT3G12880, AT3G12910, AT3G13000, AT3G13370, AT3G13435, AT3G13510, AT3G13590, AT3G13594, AT3G13610,
AT3G13650, AT3G13686, AT3G13740, AT3G13760, AT3G13950, AT3G14220, AT3G14260, AT3G14380, AT3G14500, AT3G14540, AT3G14560, AT3G14840, AT3G14960, AT3G15055, AT3G15070, AT3G15115, AT3G15260, AT3G15350, AT3G15518, AT3G15530, AT3G15536, AT3G15720, AT3G15810, AT3G15830, AT3G15900,
AT3G15935, AT3G15960, AT3G16080, AT3G16160, AT3G16180, AT3G16370, AT3G16432, AT3G16510, AT3G16590, AT3G16660, AT3G16680, AT3G16780, AT3G16840, AT3G16850, AT3G16895, AT3G16900, AT3G17050, AT3G17155, AT3G17160, AT3G17225, AT3G17265, AT3G17340, AT3G17560, AT3G17570, AT3G17740,
AT3G17830, AT3G18282, AT3G18560, AT3G18900, AT3G18930, AT3G18940, AT3G18952, AT3G19055, AT3G19100, AT3G19200, AT3G19370, AT3G19390, AT3G19410, AT3G19530, AT3G19540, AT3G19895, AT3G19950, AT3G19970, AT3G20030, AT3G20150, AT3G20460, AT3G20610, AT3G20640, AT3G20650, AT3G20820,
AT3G20870, AT3G21100, AT3G21170, AT3G21310, AT3G21450, AT3G21475, AT3G21690, AT3G21710, AT3G21770, AT3G21940, AT3G21960, AT3G22072, AT3G22160, AT3G22180, AT3G22260, AT3G22530, AT3G22540, AT3G22800, AT3G22910, AT3G22961, AT3G22968, AT3G22970, AT3G22980, AT3G23040, AT3G23060,
AT3G23255, AT3G23310, AT3G23450, AT3G23470, AT3G23480, AT3G23540, AT3G23750, AT3G23850, AT3G24068, AT3G24230, AT3G24240, AT3G24420, AT3G24450, AT3G24460, AT3G24480, AT3G24490, AT3G24513, AT3G24535, AT3G24670, AT3G24690, AT3G24730, AT3G24790, AT3G25210, AT3G25270, AT3G25400,
AT3G25610, AT3G25630, AT3G25640, AT3G25680, AT3G25700, AT3G25719, AT3G25720, AT3G25750, AT3G25910, AT3G26000, AT3G26010, AT3G26050, AT3G26450, AT3G26486, AT3G26490, AT3G26511, AT3G26590, AT3G26610, AT3G26700, AT3G26720, AT3G26742, AT3G26800, AT3G26910, AT3G26934, AT3G27050,
AT3G27090, AT3G27150, AT3G27200, AT3G27240, AT3G27250, AT3G27290, AT3G27320, AT3G27325, AT3G27327, AT3G27328, AT3G27329, AT3G27390, AT3G27400, AT3G27410, AT3G27425, AT3G27473, AT3G27570, AT3G27590, AT3G27610, AT3G27800, AT3G27809, AT3G27880, AT3G27900, AT3G27980, AT3G28040,
AT3G28110, AT3G28140, AT3G28170, AT3G28280, AT3G28295, AT3G28310, AT3G28400, AT3G28440, AT3G28490, AT3G28520, AT3G28530, AT3G28660, AT3G28670, AT3G28690, AT3G28770, AT3G28840, AT3G28850, AT3G28855, AT3G28900, AT3G28915, AT3G28918, AT3G28923, AT3G29033, AT3G29037, AT3G29077,
AT3G29105, AT3G29140, AT3G29150, AT3G29152, AT3G29170, AT3G29220, AT3G29225, AT3G29260, AT3G29265, AT3G29385, AT3G29410, AT3G29420, AT3G29430, AT3G29431, AT3G29515, AT3G29572, AT3G29618, AT3G29620, AT3G29634, AT3G29636, AT3G29690, AT3G29720, AT3G29740, AT3G29762, AT3G29797,
AT3G29800, AT3G29820, AT3G29830, AT3G30110, AT3G30160, AT3G30170, AT3G30183, AT3G30187, AT3G30200, AT3G30214, AT3G30250, AT3G30310, AT3G30335, AT3G30370, AT3G30380, AT3G30390, AT3G30510, AT3G30520, AT3G30570, AT3G30580, AT3G30690, AT3G30715, AT3G30724, AT3G30727, AT3G30730,
AT3G30768, AT3G30790, AT3G30803, AT3G30839, AT3G30841, AT3G30845, AT3G30847, AT3G31312, AT3G31320, AT3G31365, AT3G31430, AT3G31460, AT3G31810, AT3G31960, AT3G32023, AT3G32036, AT3G32040, AT3G32043, AT3G32047, AT3G32052, AT3G32160, AT3G32164, AT3G32210, AT3G32275, AT3G32305,
AT3G32389, AT3G32445, AT3G32917, AT3G32925, AT3G32980, AT3G33005, AT3G33058, AT3G33103, AT3G33169, AT3G42052, AT3G42140, AT3G42190, AT3G42203, AT3G42206, AT3G42220, AT3G42233, AT3G42240, AT3G42245, AT3G42310, AT3G42316, AT3G42472, AT3G42542, AT3G42570, AT3G42580, AT3G42600,
AT3G42610, AT3G42712, AT3G42721, AT3G42806, AT3G42900, AT3G42920, AT3G42922, AT3G42970, AT3G42980, AT3G43080, AT3G43110, AT3G43128, AT3G43146, AT3G43175, AT3G43260, AT3G43320, AT3G43330, AT3G43352, AT3G43402, AT3G43410, AT3G43425, AT3G43526, AT3G43540, AT3G43546, AT3G43570,
AT3G43573, AT3G43575, AT3G43580, AT3G43583, AT3G43660, AT3G43670, AT3G43730, AT3G43832, AT3G43833, AT3G43840, AT3G43850, AT3G43900, AT3G43930, AT3G43950, AT3G43980, AT3G43990, AT3G44091, AT3G44140, AT3G44160, AT3G44171, AT3G44175, AT3G44245, AT3G44610, AT3G44640, AT3G44713,
AT3G44718, AT3G44800, AT3G44805, AT3G44820, AT3G44830, AT3G44935, AT3G44950, AT3G44955, AT3G44970, AT3G44980, AT3G45180, AT3G45210, AT3G45230, AT3G45243, AT3G45248, AT3G45252, AT3G45275, AT3G45285, AT3G45470, AT3G45555, AT3G45620, AT3G45690, AT3G45840, AT3G45850, AT3G45955,
AT3G45990, AT3G46260, AT3G46280, AT3G46310, AT3G46360, AT3G46370, AT3G46470, AT3G46480, AT3G46600, AT3G46610, AT3G46680, AT3G46710, AT3G46850, AT3G46890, AT3G46901, AT3G47030, AT3G47050, AT3G47240, AT3G47250, AT3G47295, AT3G47530, AT3G47580, AT3G47610, AT3G47630, AT3G47920,
AT3G48030, AT3G48205, AT3G48208, AT3G48240, AT3G48298, AT3G48460, AT3G48510, AT3G48550, AT3G48640, AT3G48745, AT3G48760, AT3G48950, AT3G49040, AT3G49115, AT3G49230, AT3G49300, AT3G49305, AT3G49350, AT3G49440, AT3G49520, AT3G49550, AT3G49650, AT3G49710, AT3G49810, AT3G49930,
AT3G49980, AT3G50020, AT3G50022, AT3G50040, AT3G50150, AT3G50170, AT3G50180, AT3G50200, AT3G50340, AT3G50376, AT3G50490, AT3G50620, AT3G50695, AT3G50710, AT3G50720, AT3G50755, AT3G50780, AT3G50810, AT3G50925, AT3G51010, AT3G51057, AT3G51150, AT3G51915, AT3G51940, AT3G51950,
AT3G52460, AT3G52527, AT3G52530, AT3G52550, AT3G52565, AT3G52705, AT3G52710, AT3G52860, AT3G52870, AT3G52920, AT3G53040, AT3G53190, AT3G53400, AT3G53402, AT3G53550, AT3G53840, AT3G53965, AT3G54000, AT3G54200, AT3G54240, AT3G54450, AT3G54550, AT3G54780, AT3G54925, AT3G55020,
AT3G55254, AT3G55390, AT3G55420, AT3G55566, AT3G55580, AT3G55590, AT3G55646, AT3G55677, AT3G55680, AT3G55700, AT3G55940, AT3G56230, AT3G56260, AT3G56310, AT3G56370, AT3G56520, AT3G56590, AT3G56810, AT3G57010, AT3G57030, AT3G57120, AT3G57160, AT3G57200, AT3G57790, AT3G57800,
AT3G57810, AT3G57958, AT3G58000, AT3G58080, AT3G58130, AT3G58240, AT3G58300, AT3G58570, AT3G58640, AT3G59020, AT3G59068, AT3G59110, AT3G59170, AT3G59290, AT3G59480, AT3G59650, AT3G59680, AT3G59710, AT3G59765, AT3G59850, AT3G59870, AT3G59950, AT3G60110, AT3G60238, AT3G60380,
AT3G60420, AT3G60580, AT3G60610, AT3G60647, AT3G60670, AT3G60680, AT3G60700, AT3G60780, AT3G61118, AT3G61200, AT3G61260, AT3G61290, AT3G61389, AT3G61480, AT3G61550, AT3G61610, AT3G61700, AT3G61723, AT3G61825, AT3G61898, AT3G61900, AT3G61950, AT3G61960, AT3G62000, AT3G62010,
AT3G62060, AT3G62070, AT3G62260, AT3G62336, AT3G62499, AT3G62570, AT3G62650, AT3G62725, AT3G62790, AT3G62860, AT3G62940, AT3G63210, AT4G00124, AT4G00130, AT4G00300, AT4G00356, AT4G00390, AT4G00610, AT4G00750, AT4G00755, AT4G00872, AT4G00890, AT4G00905, AT4G00910, AT4G00955,
AT4G01020, AT4G01140, AT4G01240, AT4G01330, AT4G01390, AT4G01400, AT4G01455, AT4G01460, AT4G01580, AT4G01671, AT4G01925, AT4G02005, AT4G02090, AT4G02100, AT4G02120, AT4G02170, AT4G02300, AT4G02340, AT4G02480, AT4G02660, AT4G02690, AT4G02715, AT4G02800, AT4G02910, AT4G02920,
AT4G03376, AT4G03640, AT4G03660, AT4G03710, AT4G03810, AT4G03811, AT4G03824, AT4G03920, AT4G03923, AT4G03950, AT4G03965, AT4G04077, AT4G04130, AT4G04150, AT4G04255, AT4G04260, AT4G04300, AT4G04313, AT4G04315, AT4G04423, AT4G04495, AT4G04520, AT4G04545, AT4G04580, AT4G04601,
AT4G04630, AT4G04635, AT4G04692, AT4G04693, AT4G04745, AT4G04760, AT4G04940, AT4G04953, AT4G04957, AT4G04960, AT4G04985, AT4G04990, AT4G05091, AT4G05140, AT4G05160, AT4G05475, AT4G05500, AT4G05510, AT4G05581, AT4G05582, AT4G05583, AT4G05590, AT4G05594, AT4G05630, AT4G06522,
AT4G06524, AT4G06568, AT4G06571, AT4G06600, AT4G06608, AT4G06619, AT4G06636, AT4G06638, AT4G06639, AT4G06646, AT4G06674, AT4G06692, AT4G06748, AT4G06750, AT4G07320, AT4G07339, AT4G07380, AT4G07390, AT4G07664, AT4G07675, AT4G07706, AT4G07770, AT4G07800, AT4G07803, AT4G07812
